Compound: NSC33353
Species: Homo sapiens
Database: Probes & Drugs

Targets (11):
- APAF1 (apoptotic peptidase activating factor 1): biochemical pActivity 5.0
- BCL2A1 (BCL2 related protein A1): biochemical pActivity 4.74
- FFP: biochemical pActivity 4.6
- KMT2A (lysine methyltransferase 2A): biochemical pActivity 4.05
- MAPK1 (mitogen-activated protein kinase 1): biochemical pActivity 4.6
- MAPT (microtubule associated protein tau): biochemical pActivity 6.52
- NPSR1 (neuropeptide S receptor 1): biochemical pActivity 4.6
- POLB (DNA polymerase beta): biochemical pActivity 4.3
- RCE1 (Ras converting CAAX endopeptidase 1): biochemical pActivity 5.17
- UBE2N (ubiquitin conjugating enzyme E2 N): biochemical pActivity 5.49
- USP2 (ubiquitin specific peptidase 2): biochemical pActivity 4.6
